Organism: Mus musculus
Source: miEAA, MirGeneDB node family precursor

microRNAs (6):
- mmu-mir-340
- mmu-mir-1251
- mmu-mir-325
- mmu-mir-675
- mmu-mir-483
- mmu-mir-671

microRNA set: Theria
